Organism: Dictyostelium discoideum
Source: Gene Ontology annotations
Aspect: molecular function
Evidence codes: IBA biological aspect of ancestor

Genes annotated directly: enables, IBA (9):
anapc6, DDB_G0291013, anapc8, adrm1-1, DDB_G0278327, anapc3, adrm1-2, anapc7, DDB_G0276567

Further genes annotated to more specific terms (9):
DDB_G0276529, DDB_G0278671, DDB_G0277075, DDB_G0290985, DDB_G0287745, DDB_G0292302, ercc8, DDB_G0268536, DDB_G0280895

GO term: enzyme-substrate adaptor activity
An adaptor that brings together an enzyme and its substrate. Adaptors recruit the substrate to its enzyme, thus contributing to substrate selection and specificity.
Identifier: GO:0140767
Parent terms: is a protein-macromolecule adaptor activity
Child terms with annotated genes: ubiquitin-like ligase-substrate adaptor activity (9)
